postsynaptic recycling endosome
Homo sapiens, Gene Ontology annotations

A recycling endosome of the postsynapse. In postsynaptic terminals with dendritic spines, it is typically located at the base of a dendritic spine. It is involved in recycling of neurotransmitter receptors to the postsynaptic membrane. In some cases at least, this recycling is activated by postsynaptic signaling and so can play a role in long term potentiation.

Identifier: GO:0098837
Synonyms: postsynaptic recycling outpost
Parent terms: is a recycling endosome; is a postsynaptic endosome
Child terms with annotated genes: postsynaptic recycling endosome membrane (6)
Aspect: cellular component
Evidence codes: IBA biological aspect of ancestor; IDA direct assay; IEA electronic annotation; IMP mutant phenotype; ISS sequence or structural similarity

Genes annotated directly (7):
- VPS26B (VPS26 retromer complex component B): is active in, IEA
- RAB11A (RAB11A, member RAS oncogene family): is active in, IDA (part of glutamatergic synapse; part of hippocampal formation) PMID:26565907; IMP (part of glutamatergic synapse; part of hippocampal formation) PMID:26565907; IBA
- ZDHHC2 (zDHHC palmitoyltransferase 2): is active in, IMP PMID:25589740 | located in, ISS; IEA
- AP3M1 (adaptor related protein complex 3 subunit mu 1): is active in, IEA
- AKAP5 (A-kinase anchoring protein 5): is active in, ISS | located in, IDA PMID:25589740
- STX12 (syntaxin 12): is active in, IBA
- SNX27 (sorting nexin 27): is active in, IEA

Further genes annotated to more specific terms (4):
- ABHD17A (abhydrolase domain containing 17A, depalmitoylase)
- ABHD17B (abhydrolase domain containing 17B, depalmitoylase)
- RAB11FIP3 (RAB11 family interacting protein 3)
- TFRC (transferrin receptor)
